CCNJ (Homo sapiens): relations recorded in MSigDB transcription factor motif sets

CCNJ has its expression controlled by LEF1; PRRX2; REPIN1; SOX5; SOX9; SRY; TCF3.